Organism: Arabidopsis thaliana
Source: Gene Ontology annotations
Aspect: biological process
Evidence codes: IBA biological aspect of ancestor; IEA electronic annotation

Genes annotated directly (1):
- AT3G15420: involved in, IEA; IBA

Genes annotated directly: involved in, IEA (7):
AT1G17680, AT1G80745, AT4G01590, AT4G35685, AT5G09380, AT4G25180, AT5G23710

Genes annotated directly: involved in, IBA (4):
RPC14, MEE65, AT4G35540, AT2G45100

Further genes annotated to more specific terms (29):
- AT1G01210
- AT1G06790
- AT1G17450 (B-block binding subunit of TFIIIC)
- AT1G19485 (Transducin/WD40 repeat-like superfamily protein)
- AT1G58766 (B-block-binding subunit of TFIIIC protein)
- AT1G59077 (B-block-binding subunit of TFIIIC protein)
- AT1G59453 (B-block-binding subunit of TFIIIC protein)
- AT1G59460 (B-block-binding subunit of TFIIIC protein)
- AT1G59470 (B-block-binding subunit of TFIIIC protein)
- AT1G61700 (RNA polymerases N / 8 kDa subunit)
- AT3G16680
- AT3G28956
- AT3G49400 (Transducin/WD40 repeat-like superfamily protein)
- AT3G49410
- AT4G07950
- AT4G39160 (Homeodomain-like superfamily protein)
- AT5G24450
- AT5G62950
- MYB4R1 (myb domain protein 4r1)
- NRPB10 (RNA polymerases N / 8 kDa subunit)
- NRPB5
- NRPB6A
- NRPB6B
- NRPC2
- NRPE5
- RPB5C
- RPB5D
- RPB5E
- SRD2 (snRNA activating complex family protein)

GO term: transcription by RNA polymerase III
The synthesis of RNA from a DNA template by RNA polymerase III, originating at an RNAP III promoter.
Identifier: GO:0006383
Synonyms: transcription from Pol III promoter; transcription from RNA polymerase III promoter
Parent terms: is a DNA-templated transcription
Child terms with annotated genes: transcription initiation at RNA polymerase III promoter (14); termination of RNA polymerase III transcription (2); 5S class rRNA transcription by RNA polymerase III (5); snRNA transcription by RNA polymerase III (3); tRNA transcription by RNA polymerase III (11)
